Organism: Homo sapiens
Source: Human Reference Atlas ASCT+B tables
Organ: thymus
References: https://doi.org/10.1038/ni.3565.

Protein markers (7):
- PLZF+
- RORgt+
- CD161+
- CD27+
- CD218+
- CD8+/-
- CD4-

Cell type: mucosal associated invariant T cell, thymus
Located in: medulla of thymus
